Organism: Homo sapiens
Source: Harmonizome dataset HPO Gene-Disease Associations
Set type: phenotype
Association: gene-phenotype associations by mapping disease genes to disease phenotypes
Measurement: association by data aggregation

Genes (67):
FANCF, REN, HBA1, FANCM, BMPER, TMEM67, FANCL, RAD51C, VIPAS39, LIFR, RPGRIP1L, GMPPB, MYH3, ACE, FBLN5, FANCC, MKS1, RNU4ATAC, EFEMP2, FGF20, LHX1, VANGL1, DOCK6, RPGRIP1, PHOX2B,
TCTN3, TMEM70, TMEM216, PALB2, FANCG, VPS33B, B9D2, BRIP1, AGT, FANCD2, MBTPS2, BUB1B, FANCE, CPT2, FAM111A, SLX4, ASCL1, BRCA2, FANCI, ITGA8, PKHD1, WDPCP, B9D1, HNF1B, ERCC4,
NEK8, INVS, PAX2, TMEM231, CEP290, HBA2, ALX4, FANCA, FANCB, AGTR1, POR, TCTN2, NPHP3, AMER1, CHRM3, RET, CC2D2A

Set: oligohydramnios
A placenta disease that is characterized by a deficiency of amniotic fluid sometimes resulting in an embryonic defect through adherence between embryo and amnion. (Human Disease Ontology, DOID_12215)
Link: http://compbio.charite.de/hpoweb/showterm?id=HP:0001562
